Relations of Homo sapiens ADCY10 in MSigDB transcription factor motif sets, through Pathway Commons

ADCY10 has its expression controlled by IL10; MAZ; MEIS1; PCBP1; SOX9; TGIF1.